poly(G) binding
Rattus norvegicus, Gene Ontology annotations

Binding to a sequence of guanine residues in an RNA molecule.

Identifier: GO:0034046
Synonyms: poly(G) binding, within an RNA molecule; poly(rG) binding
Parent terms: is a poly-purine tract binding
Aspect: molecular function
Evidence codes: IDA direct assay; IEA electronic annotation; ISO sequence orthology; ISS sequence or structural similarity

Genes annotated directly (8):
- Atxn1 (ataxin 1): enables, ISS; ISO
- Dazap1 (DAZ associated protein 1): enables, IEA; ISO
- Fmr1 (fragile X messenger ribonucleoprotein 1): enables, ISS; ISO
- Hnrnpdl (heterogeneous nuclear ribonucleoprotein D-like): enables, ISO
- Hnrnpu (heterogeneous nuclear ribonucleoprotein U): enables, IDA PMID:20554522; ISO
- Mcrs1 (microspherule protein 1): enables, ISO
- Patl1 (PAT1 homolog 1, processing body mRNA decay factor): enables, IEA; ISO
- Pnpt1 (polyribonucleotide nucleotidyltransferase 1): enables, IEA; ISO
